Organism: Homo sapiens
Source: Harmonizome dataset GO Molecular Function Annotations 2015
Set type: molecular function

Genes (30):
CYP2J2, CH25H, CYP2R1, CYP2C19, CYP2C8, CYP46A1, CYP2S1, CYP2B6, CYP2C9, CYP11A1, CYP2A7, CYP7A1, CYP2C18, CYP11B1, CYP2D6, CYP39A1, CYP2A6, CYP11B2, CYP27A1, CYP1A1, CYP3A4, CYP2E1, CYP8B1, CYP17A1, CYP2A13,
CYP2U1, CYP2F1, CYP7B1, CYP21A2, CYP2W1

Gene set: steroid hydroxylase activity
Catalysis of the formation of a hydroxyl group on a steroid by incorporation of oxygen from O2. (Gene Ontology, GO_0008395)
Link: http://amigo.geneontology.org/amigo/term/GO:0008395
